# brain atrophy

Organism: Homo sapiens
Source: Harmonizome dataset HPO Gene-Disease Associations
Set type: phenotype
Association: gene-phenotype associations by mapping disease genes to disease phenotypes
Measurement: association by data aggregation

Partial or complete wasting (loss) of brain tissue that was once present. (Human Phenotype Ontology, HP_0012444)

Genes (279):
MMADHC, LIMK1, PGAP1, ERCC6, CLPP, SLC39A4, SEPSECS, CLN6, SERPINI1, GRN, SUMF1, AGA, MEF2C, RAB18, CYP27A1, CTSF, AIMP1, CTDP1, PUF60, ATP10A, SHANK3, WDR81, GALC, ZC4H2, RNASEH2B,
AP1S2, BTD, LYRM7, STXBP1, DGUOK, SLC52A2, ASPA, MT-ND4, DNMT1, YWHAE, TMEM70, PCCB, MT-ND5, KRAS, GFM1, TWNK, SMC1A, KDM6A, ELN, SKI, GLYCTK, TBP, WFS1, PRDM16, ADK,
SLC17A5, AUH, RPS6KA3, KIFBP, SC5D, SPG11, EXOSC3, SLC2A1, STAMBP, RMND1, ST3GAL5, TERT, ERCC5, MVK, PEX7, TSEN54, GTF2I, TBL2, L2HGDH, ATRX, WDR45, GABRD, KIF7, OCLN, HSD17B4,
SLC25A22, TYROBP, DOCK6, AMPD2, BAZ1B, HRAS, VRK1, POLR3A, ARX, CLP1, SERAC1, CISD2, TK2, PPT1, TUBGCP6, PAFAH1B1, ACTG1, HIC1, FMR1, PIGA, ZNF335, NDP, ASXL1, MUC1, MT-ND6,
NAA10, POLG, MT-TQ, TINF2, SLC35A2, KMT2D, CASK, SLC35C1, MBTPS2, MT-ND1, MT-TL1, DOLK, PGAP2, ABCD4, VTI1A, SCN1A, NSDHL, COL18A1, IBA57, SLC33A1, MT-CO2, EPG5, COQ9, ERCC1, MTR,
PIGT, ELOVL4, NOTCH3, DPYD, RAB23, FUCA1, IKBKG, TPP1, ERCC8, TTC19, CDKL5, PRNP, ADGRV1, ACY1, WHRN, RUNX2, MT-CO1, PDHA1, CTSD, BSCL2, RNF216, MAP2K1, ATP8A2, FADD, UCHL1,
PCK1, GBA1, TBC1D20, CDH23, FH, ERCC2, ACO2, USH1G, GNAO1, TECPR2, MYO5A, ALS2, B4GALNT1, USH2A, MED17, ADSL, CIB2, COG4, LMNB1, RTEL1, VPS53, TBC1D24, MFSD8, TREX1, QARS,
GBA2, MOCS2, ROGDI, PCDH15, SLC52A3, DKC1, CLN8, PDZD7, DYRK1A, HARS2, MYO7A, RFC2, MECP2, MT-CO3, SUCLG1, GTF2IRD1, GLUL, C9orf72, OCA2, MTRR, BCS1L, VCP, RNASEH2A, MT-TW, KCNT1,
BRAF, MAP2K2, NAGA, SUCLA2, DHFR, PANK2, KCNAB2, EHMT1, PEX19, IFIH1, CYFIP1, CTNS, SLC25A15, RAB3GAP2, GLB1, MPLKIP, HNF1B, KCTD7, ERCC4, HTT, PIGL, USH1C, NFIX, PPP2R2B, MT-TH,
SLC9A6, LARS2, MOCS1, PSEN1, FBXL4, RAD21, HDAC8, BCAP31, CLN3, ALDH7A1, OPHN1, TMCO1, NDE1, MMACHC, PSAP, HEPACAM, FARS2, TCTN3, SLC2A3, CLIP2, NEXMIF, CHMP2B, MT-TS2, LHX1, MT-TF,
AP4E1, KANK1, PLA2G6, B3GLCT, MARS2, POMT2, NIPBL, RAB3GAP1, SETBP1, CHCHD10, PQBP1, FIG4, ACTB, RARS2, SMC3, SNRPN, TREM2, DMPK, MOGS, GJC2, PCCA, UBE3A, VPS13A, SPG7, ALG1,
ALG3, BMP4, MT-TS1, GNAQ

Link: http://compbio.charite.de/hpoweb/showterm?id=HP:0012444
